# VPS18

Organism: Homo sapiens
Source: Harmonizome dataset Pathway Commons Protein-Protein Interactions
Set type: interacting protein
Association: protein-protein associations from low-throughput or high-throughput protein-protein interaction data
Measurement: association by data aggregation

vacuolar protein sorting 18 homolog (S. cerevisiae). Vesicle mediated protein sorting plays an important role in segregation of intracellular molecules into distinct organelles. Genetic studies in yeast have identified more than 40 vacuolar protein sorting (VPS) genes involved in vesicle transport to vacuoles. This gene encodes the human homolog of yeast class C Vps18 protein. The mammalian class C Vps proteins are predominantly associated with late endosomes/lysosomes, and like their yeast counterparts, may mediate vesicle trafficking steps in the endosome/lysosome pathway. [provided by RefSeq, Jul 2008] (NCBI Entrez Gene Database, 57617)

Genes (733):
ABI1, ABR, ACAP2, ACOT11, ACSF2, ACSL4, ACTN4, ADAM10, ADRM1, AGK, AGL, AHNAK, AIDA, AKT1S1, AKTIP, ANAPC7, ANKFY1, ANKRD11, ANXA1, ANXA11, ANXA2, ANXA3, ANXA4, ANXA5, ANXA6,
ANXA7, ANXA9, AP1G1, AP1M2, AP1S1, AP2A1, AP2A2, AP2B1, AP2M1, AP3B1, AP3D1, AP3M1, AP3S1, APPL2, ARAF, ARAP1, ARAP3, ARCN1, ARF1, ARF4, ARF6, ARFGEF1, ARFGEF2, ARFRP1, ARHGAP1,
ARHGAP17, ARHGAP18, ARHGAP35, ARHGAP8, ARHGEF1, ARHGEF10L, ARHGEF2, ARHGEF26, ARL1, ARL15, ARL2, ARL5A, ARL6IP1, ARL8A, ARL8B, ASAH1, ASPSCR1, ATG3, ATG5, ATG7, ATM, ATP6V0C, ATP6V0D1, ATP6V1A, ATP6V1B2,
ATP6V1C1, ATP6V1C2, ATP6V1D, ATP6V1E1, ATP6V1G1, ATP6V1H, ATR, BAIAP2, BAZ1A, BAZ1B, BCAP29, BCAP31, BCCIP, BECN1, BET1, BIN1, BLOC1S1, BLOC1S2, BLOC1S4, BLOC1S5, BLOC1S6, BNIP1, BRCC3, CAB39, CACYBP,
CADPS2, CALM1, CALR, CANX, CASK, CCDC50, CCNA1, CCND1, CDC23, CDC42, CDC42BPB, CDC42BPG, CDC42EP1, CDC42SE2, CDC5L, CDIPT, CDK1, CDK11A, CDK4, CDK5, CENPV, CFL1, CHD3, CHD4, CHEK1,
CHMP1A, CHMP1B, CHMP2A, CHMP5, CHMP6, CHP1, CIB1, CISD2, CKAP5, CLASP2, CLCN7, CLN5, CLPB, CLTA, CLTC, CNN2, CNPY3, COG3, COG4, COG5, COMMD3, COPB1, COPB2, COPE, COPG1,
COPZ1, CPLX1, CPNE1, CPNE3, CPNE7, CSNK1A1, CSNK1D, CSNK2A2, CTNNB1, CTNND1, CTSA, CUX1, DCTN2, DCTN3, DFFA, DGKK, DGKQ, DIAPH1, DIDO1, DNM1L, DNM2, DNMBP, DOCK1, DOCK5, DOCK6,
DOP1B, DST, DTNBP1, DUSP3, DYNC1H1, DYNC1I2, DYNC1LI1, DYNC1LI2, DYNLL1, DYNLRB1, ECSIT, EDARADD, EGFR, EHD1, EHD4, EIF2B1, EIF2B2, EIF2B3, EIF2B4, EIF2B5, EIF2D, EIF3B, EIF3G, ELMO3, EP300,
EPB41L2, EPB41L5, EPHA2, EPHB2, EPS8, EPS8L2, EPS8L3, ERBB3, ERBIN, ERGIC1, ERGIC2, ERGIC3, ERLIN1, ERLIN2, EXOC1, EXOC2, EXOC3, EXOC4, EXOC5, EXOC6, EXOC7, EXOC8, EXPH5, FERMT1, FGD3,
FGD4, FIG4, FLII, FLNB, FLOT1, FNBP1L, FRMPD3, GAA, GADD45GIP1, GALC, GAPVD1, GBA1, GBF1, GDI2, GGA1, GGA2, GGA3, GIGYF2, GLYR1, GM2A, GNA11, GNAI1, GNAI2, GNAI3, GNAQ,
GNAS, GNB1, GOLGA7, GOLIM4, GOLPH3, GOLPH3L, GOLT1B, GOPC, GOSR1, GOSR2, GPRC5A, GRB2, GRIPAP1, GRTP1, GSK3B, GTPBP1, GYG1, GYS1, HAUS1, HAUS3, HAX1, HCFC1, HECTD1, HGS, HIP1,
HIP1R, HLA-B, HLA-C, HOOK1, HOOK2, HSP90AA1, HSP90AB1, HSPA1B, HTT, ILK, ILKAP, IPCEF1, IQGAP1, IQGAP2, IQGAP3, IRF9, IST1, ITPK1, JAK1, KHDRBS1, KIF11, KIF1A, KIF20B, KIF2A, KIF4A,
KIF5B, KIFC1, KLC1, KLC2, KLC4, KNTC1, LAMP1, LAMP2, LAMTOR3, LANCL1, LEMD3, LGMN, LGR5, LIN7C, LMO7, LRBA, LRCH4, LRP10, LSG1, LYN, MAD2L1, MAP1S, MAP2K2, MAP2K3, MAP2K4,
MAPK1, MAPK13, MAPK14, MAPK3, MAPK7, MAPK8, MAPK8IP3, MAPKAPK2, MAPKAPK3, MAPRE1, MARK2, MCM2, MOB1B, MON1B, MON2, MOSPD2, MTOR, MVB12A, MVP, MYH9, MYO6, MYO7B, MYOF, NAAA, NAGLU,
NAPA, NAPG, NCAPG, NCSTN, NEDD1, NEK6, NEK9, NEU1, NF1, NF2, NIBAN2, NKIRAS2, NRAS, NRBP1, NSF, NSMCE3, NUDC, NUP160, NUP50, OSBP, OSBPL10, OSBPL11, OSBPL3, OSBPL8, OXSR1,
PACSIN2, PASK, PCTP, PCYOX1, PDCD4, PDCD6, PDCD6IP, PDS5A, PDS5B, PDZD8, PGAM5, PHB1, PHB2, PHLDA2, PHLDA3, PICK1, PIK3C2B, PIK3C3, PIK3R1, PIK3R4, PIN1, PITPNA, PITPNB, PITPNM1, PKN2,
PLA2G4A, PLA2G4B, PLEC, PLEK2, PLEKHA1, PLEKHA2, PLEKHA5, PLEKHA7, PLEKHF2, PLEKHG3, PLEKHH1, PLIN3, PLS1, PMF1, POLR3A, PPM1A, PPM1B, PPP1CA, PPP1CB, PPP1R7, PPP1R9B, PPP2CA, PPP2R1B, PPP2R2A, PPP2R2D,
PPP4R3A, PPP5C, PPT1, PRAF2, PRKAA1, PRKAB1, PRKAG1, PRKAR2A, PRKCD, PRKDC, PSAP, PSEN1, PTK2, PTK2B, PTP4A1, PTPN1, PTPN6, PTPN9, PTPRA, PURB, RAB10, RAB11B, RAB13, RAB14, RAB17,
RAB18, RAB19, RAB1A, RAB1B, RAB20, RAB21, RAB23, RAB25, RAB2A, RAB33B, RAB35, RAB3GAP1, RAB3GAP2, RAB43, RAB5A, RAB5B, RAB5C, RAB6A, RAB7A, RAB8A, RAB9A, RABAC1, RABEP1, RABL2A, RABL3,
RABL6, RAC1, RACGAP1, RACK1, RALA, RALB, RAN, RANBP1, RANBP17, RANGAP1, RAP1A, RAP1GDS1, RAP2B, RAPGEF4, RASL11A, RB1, RBX1, REPS1, RGPD4, RHEB, RHOA, RHOF, RHOG, RHOT1, RHOT2,
RIC8A, RIF1, RIMS1, RIN1, RINT1, RMND1, ROCK1, RPF2, RPS27L, RPS6KA1, RPS6KA3, RPS6KA4, RPS6KA5, RRAS, RRAS2, RSF1, RSU1, RTN3, RUBCN, RUBCNL, RUFY1, SACM1L, SAR1A, SCAMP1, SCAMP2,
SCAMP3, SCAMP4, SCARB2, SCFD1, SCFD2, SCP2, SCYL1, SDF4, SEC22B, SEC23A, SEC31A, SEC61A1, SEC61B, SEC61G, SEL1L, SELENBP1, SEPTIN10, SEPTIN11, SEPTIN14, SEPTIN2, SEPTIN7, SEPTIN8, SEPTIN9, SFT2D2, SFT2D3,
SGK3, SH2D3A, SH3BP1, SH3GL2, SH3GLB1, SH3GLB2, SHB, SHD, SIGMAR1, SKP1, SLC25A33, SLC30A9, SMAD2, SMAD4, SMC1A, SMC2, SMC3, SMC4, SNAP23, SNAP29, SNAPIN, SNF8, SNPH, SNTB2, SNX1,
SNX12, SNX13, SNX14, SNX15, SNX17, SNX2, SNX27, SNX3, SNX4, SNX5, SNX6, SNX7, SNX8, SNX9, SPC25, SPECC1L, SPTBN1, SPTLC1, STAG1, STAM, STAMBPL1, STARD10, STARD5, STARD7, STAT1,
STAT3, STAT5A, STAT5B, STAT6, STEAP3, STK38, STK39, STOML2, STX12, STX16, STX17, STX18, STX1A, STX3, STX4, STX5, STX6, STX7, STX8, STXBP2, STXBP3, SWAP70, SYK, SYNE2, SYNJ2BP,
SYNPO2, TAGLN2, TAOK1, TAOK3, TAP1, TAP2, TBC1D1, TBC1D10B, TBC1D15, TBC1D17, TBC1D4, TBC1D9B, TEC, TELO2, TFRC, TGFBRAP1, TJP1, TJP2, TLN1, TLN2, TM9SF1, TMED1, TMED10, TNFAIP8, TNK1,
TOM1, TOP2B, TP53BP2, TPX2, TRAPPC3, TRAPPC4, TRAPPC5, TRIM24, TRIM28, TRRAP, TSC1, TSG101, TTC19, TTI1, TUBAL3, TUBGCP2, TXLNA, TXLNG, UBC, UBE2D2, UCHL3, UHRF1, ULK3, UNC93B1, URGCP,
USE1, USH1C, USO1, USP8, USP9X, UTP20, UVRAG, VAC14, VAMP3, VAMP7, VAMP8, VAPA, VAPB, VASP, VAV2, VIPAS39, VPS11, VPS16, VPS25, VPS26A, VPS28, VPS29, VPS33A, VPS33B, VPS35,
VPS36, VPS37B, VPS39, VPS41, VPS45, VPS4A, VPS4B, VPS51, VPS52, VRK1, VTA1, VTI1A, WASF2, WASH2P, WASHC2A, WASHC4, WASHC5, WASL, WDFY1, WDFY3, WDR6, WLS, XPO4, XPO7, XPOT,
YIF1A, YKT6, ZFPL1, ZFYVE1, ZNF768, ZW10, ZWILCH, ZWINT

Link: http://www.ncbi.nlm.nih.gov/gene/57617
